Organism: Aspergillus nidulans FGSC A4
Source: Gene Ontology annotations
Aspect: molecular function
Evidence codes: IBA biological aspect of ancestor; IEA electronic annotation

Genes annotated directly (1):
- AN5994: enables, IBA; IEA

GO term: ATP-dependent NAD(P)H-hydrate dehydratase activity
Catalysis of the reaction: (6S)-6beta-hydroxy-1,4,5,6-tetrahydronicotinamide adenine dinucleotide + ATP = ADP + H+ + NAD(P)H + phosphate.
Identifier: GO:0047453
Synonyms: ATP-dependent H(4)NAD(P)OH dehydratase activity; ATP-dependent H4NAD(P)OH dehydratase activity
Parent terms: is a hydro-lyase activity
